Compounds and their targets, Probes & Drugs
Organism: Homo sapiens

PD120971: HRH4 (cellular pActivity 7.2)
PD133193: HRH4 (cellular pActivity 7.2); HRH3 (biochemical pActivity 9.3; cellular pActivity 8.98)
PD241430: HRH4 (cellular pActivity 7.35)
PD241397: HRH4 (cellular pActivity 7.4)
PD241413: HRH4 (cellular pActivity 7.4)
PD241980: HRH4 (cellular pActivity 7.4)
PD242763: HRH4 (cellular pActivity 7.4); HRH3 (cellular pActivity 7.4)
PD241456: HRH4 (cellular pActivity 7.48)
PD241337: HRH4 (cellular pActivity 7.5)
PD241592: HRH4 (cellular pActivity 7.5)
PD241631: HRH4 (cellular pActivity 7.5)
PD241442: HRH4 (cellular pActivity 7.57)
PD241697: HRH4 (cellular pActivity 7.59)
PD133196: HRH4 (cellular pActivity 7.6)
PD241323: HRH4 (cellular pActivity 7.64)
PD241714: HRH4 (cellular pActivity 7.7)
PD241762: HRH4 (cellular pActivity 7.7)
PD241855: HRH4 (cellular pActivity 7.7)
PD242279: HRH4 (cellular pActivity 7.7); HRH3 (cellular pActivity 7.8)
PD241845: HRH4 (cellular pActivity 7.74)
PD241233: HRH4 (cellular pActivity 7.75)
PD242238: HRH4 (cellular pActivity 7.75)
PD133197: HRH4 (cellular pActivity 7.8)
PD133334: HRH4 (cellular pActivity 7.8)
PD241427: HRH4 (cellular pActivity 7.8)
PD241934: HRH4 (cellular pActivity 7.9)
PD133194: HRH4 (cellular pActivity 8.0)
PD242396: HRH4 (cellular pActivity 8.03)
PD242771: HRH4 (cellular pActivity 8.12)
PD241599: HRH4 (cellular pActivity 8.2)
PD241602: HRH4 (cellular pActivity 8.2)
VUF-10214: HRH4 (cellular pActivity 8.22)
A 987306: HRH4 (cellular pActivity 8.22)
A-943931: HRH4 (cellular pActivity 8.32)
PD241991: HRH4 (cellular pActivity 8.37)
PD005711: HSD11B1 (biochemical pActivity 10.0)
PD230873: HSD11B1 (biochemical pActivity 4.76; cellular pActivity 6.51)
WL-105943: HSD11B1 (biochemical pActivity 4.83)
PD006580: HSD11B1 (biochemical pActivity 5.0); HSD17B3 (biochemical pActivity 7.16)
PD182429: HSD11B1 (biochemical pActivity 5.19)
